Relations of Homo sapiens NT5C3B in curated interaction databases, through Pathway Commons

NT5C3B interacts with CCNF (BioGRID) [PMID 36114006]; MLH1 (IntAct/BioGRID) [PMID 20706999]; MOV10 (BioGRID) [PMID 22658674]; MTPN (BioGRID) [PMID 33961781]; NXF1 (BioGRID) [PMID 22658674]; RBMY1B (BioGRID) [PMID 33961781]; SHMT2 (BioGRID) [PMID 22658674]; VAPA (BioGRID) [PMID 35831314].